# embryonic abdominal segment 6

Organism: Drosophila melanogaster
Source: FlyBase phenotype annotations (phenotypic class, or the anatomical structure affected)

Any abdominal segment 6 of the embryo.

Genes whose perturbation gives this phenotype (31):
- Stat92E (Signal-transducer and activator of transcription protein at 92E): Stat92E<6349> (germline clone) PMID:16277982
- dome (domeless): dome<G0217> (germline clone) PMID:11696329
- pum (pumilio): pum<unspecified>
- vls (valois): vls<unspecified> (maternal effect)
- abd-A (abdominal A): abd-A<M1> PMID:1353440
- alb (alberich): alb<404>
- esc (extra sexcombs): esc<unspecified> PMID:6631324
- swa (swallow): swa<unspecified>
- tud (tudor): tud<unspecified> (maternal effect)
- stau (staufen): stau<unspecified>
- caly (calypso): caly<2> (maternal effect) PMID:17717194
- osk (oskar): osk<unspecified>
- X-200-22 (X-200-22): X-200-22<X-200-22>
- gt (giant): gt<X11> (gap) PMID:6437900; gt<YA82>; gt<X11> PMID:6437900
- Acsl (Acyl-CoA synthetase long-chain): Acsl<8> (maternal effect) PMID:21385576; Acsl<1> PMID:21385576; Acsl<1> (maternal effect) PMID:21385576
- kni (knirps): kni<IIIE48>
- rl (rolled): rl<Sem> (maternal effect) PMID:8124723
- put (punt): put<88> (heat sensitive) PMID:9504926; put<62> (heat sensitive) PMID:9504926; put<10460> (heat sensitive) PMID:9504926; 1 more
- X-162-11 (X-162-11): X-162-11<X-162-11>
- kis (kismet): kis<1> (germline clone) PMID:10021337
- Asx (Additional sex combs): Asx<22P4> PMID:22096074
- upd3 (unpaired 3): upd3<UE69> PMID:16277982
- vas (vasa): vas<unspecified>
- cri: cri<1> PMID:11973305
- pdm2 (POU domain protein 2): pdm2<Δmiti.hs> (heat sensitive) PMID:8050358
- nanos (nanos): nanos<L7>; nanos<unspecified>
- pho (pleiohomeotic): pho<cv> (maternal effect) PMID:8313991
- Pcl (Polycomblike): Pcl<unspecified>
- psq (pipsqueak): psq<RV34a> (maternal effect) PMID:8306882; psq<P1> (maternal effect) PMID:8306882; psq<P4> (maternal effect) PMID:8306882; 2 more
- Pc (Polycomb): Pc<3> PMID:15893978; Pc<unspecified>
- bcd (bicoid): bcd<unspecified>

Further genes annotated to more specific terms (1):
- hh (hedgehog)

Identifier: FBbt:00000178
Parent terms: is a abdominal segment 6; is a embryonic anterior abdominal segment
Child terms with annotated genes: abdominal tracheal primordium 6 (1)
